CNPPD1 (Homo sapiens): relations recorded in MSigDB transcription factor motif sets

CNPPD1 has its expression controlled by ARNT; E4F1; ELF1; FOXA1; FOXC1; FOXF2; FOXJ1; FOXO4; GABPB1; GFI1; MAZ; MYC; NRF1; SREBF1; VSX1.